# phosphatidylinositol-3,4-bisphosphate 4-phosphatase activity

Organism: Caenorhabditis elegans
Source: Gene Ontology annotations
Aspect: molecular function
Evidence codes: IBA biological aspect of ancestor; IEA electronic annotation

Catalysis of the reaction: 1-phosphatidyl-1D-myo-inositol 3,4-bisphosphate + H2O = 1-phosphatidyl-1D-myo-inositol 3-phosphate + phosphate.

Genes annotated directly (1):
- inpp-4B (PH domain-containing protein): enables, IEA; IBA

Identifier: GO:0016316
Parent terms: is a phosphatidylinositol phosphate 4-phosphatase activity; is a phosphatidylinositol-3,4-bisphosphate phosphatase activity
